Organism: Canis lupus familiaris
Source: Gene Ontology annotations
Aspect: cellular component
Evidence codes: IBA biological aspect of ancestor; IEA electronic annotation

Genes annotated directly (7):
- NUP107 (nucleoporin 107): part of, IBA; IEA
- SEC13: part of, IEA
- NUP43 (nucleoporin 43): part of, IEA
- NUP37 (nucleoporin 37): part of, IEA; IBA
- NUP85 (nucleoporin 85): part of, IBA; IEA
- NUP98 (nucleoporin 98 and 96 precursor): part of, IEA
- NUP133 (nucleoporin 133): part of, IBA; IEA

GO term: nuclear pore outer ring
A subcomplex of the nuclear pore complex (NPC) that forms the outer rings of the core scaffold, a lattice-like structure that gives the NPC its shape and strength. In S. cerevisiae, the two outer rings each contain multiple copies of the following proteins: Nup133p, Nup120p, Nup145Cp, Nup85p, Nup84p, Seh1p, and Sec13p. In vertebrates, the two outer rings each contain multiple copies of the following proteins: Nup133, Nup160, Nup96, Nup75, Nup107, Seh1, Sec13, Nup43, Nup37, and ALADIN. Components are arranged in 8-fold symmetrical 'spokes' around the central transport channel. A single 'spoke', can be isolated and is sometimes referred to as the Nup84 complex (S. cerevisiae) or the Nup107-160 complex (vertebrates).
Identifier: GO:0031080
Synonyms: Nup107-120 complex; Nup107-160 complex; Nup84 complex
Parent terms: is a nuclear protein-containing complex; part of nuclear pore
